# PRS

Organism: Homo sapiens
Source: Harmonizome dataset Hub Proteins Protein-Protein Interactions
Set type: hub protein
Association: protein-hub protein associations from aggregated protein-protein interaction data
Measurement: association by data aggregation

Prieto X-linked mental retardation syndrome.  (NCBI Entrez Gene Database, 5640)

Genes (19):
- MAN2C1 (mannosidase alpha class 2C member 1)
- ERAL1 (Era like 12S mitochondrial rRNA chaperone 1)
- MCAT (malonyl-CoA-acyl carrier protein transacylase)
- MTNR1A (melatonin receptor 1A)
- PFAS (phosphoribosylformylglycinamidine synthase)
- PTH (parathyroid hormone)
- WNK3 (WNK lysine deficient protein kinase 3)
- PTCRA (pre T cell antigen receptor alpha)
- GNAS (GNAS complex locus)
- CLPP (caseinolytic mitochondrial matrix peptidase proteolytic subunit)
- F8 (coagulation factor VIII)
- ASPSCR1 (ASPSCR1 tether for SLC2A4, UBX domain containing)
- YBX3 (Y-box binding protein 3)
- TRG (T cell receptor gamma locus)
- SDHD (succinate dehydrogenase complex subunit D)
- DUT (deoxyuridine triphosphatase)
- UNG (uracil DNA glycosylase)
- SERPINA2 (serpin family A member 2 (gene/pseudogene))
- RBKS (ribokinase)

Link: http://www.ncbi.nlm.nih.gov/gene/5640
